Organism: Mus musculus
Source: Gene Ontology annotations
Aspect: biological process
Evidence codes: IMP mutant phenotype

Genes annotated directly (1):
- Nog (noggin): involved in, IMP (part of endocardial cushion formation) PMID:17218603

Further genes annotated to more specific terms (1):
- Tgfb2 (transforming growth factor, beta 2)

GO term: negative regulation of cardiac epithelial to mesenchymal transition
Any process that stops or decreases the rate, frequency or extent of cardiac epithelial to mesenchymal transition, a transition where a cardiac epithelial cell loses apical/basolateral polarity, severs intercellular adhesive junctions, degrades basement membrane components and becomes a migratory mesenchymal cell.
Identifier: GO:0062044
Parent terms: is a negative regulation of epithelial to mesenchymal transition; is a regulation of cardiac epithelial to mesenchymal transition
Regulates: negatively regulates cardiac epithelial to mesenchymal transition
Child terms with annotated genes: negative regulation of epithelial to mesenchymal transition involved in endocardial cushion formation (1)
